Organism: Rattus norvegicus
Source: Gene Ontology annotations
Aspect: molecular function
Evidence codes: IBA biological aspect of ancestor; IDA direct assay; IEA electronic annotation; ISO sequence orthology

Genes annotated directly (5):
- Mbl1 (mannose binding lectin 1): enables, IDA PMID:16272342
- Clec7a (C-type lectin domain containing 7A): enables, ISO
- RT1-Da (RT1 class II, locus Da): enables, ISO
- Clec18a (C-type lectin domain family 18, member A): enables, IBA; ISO
- RT1-Db1 (RT1 class II, locus Db1): enables, ISO

Genes annotated directly: enables, IEA; ISO (5):
Agl, Clec4g, Epm2a, Stbd1, Clec4m

Genes annotated directly: enables, IEA (5):
- Endou (endonuclease, poly(U)-specific)
- Enpp1 (ectonucleotide pyrophosphatase/phosphodiesterase 1)
- Enpp2 (ectonucleotide pyrophosphatase/phosphodiesterase 2)
- Prg4 (proteoglycan 4)
- Vtn (vitronectin)

Further genes annotated to more specific terms (12):
Ppp1r3c, Klrh1, Ppp1r3a, Ppp1r3d, Ptx3, Ppp1r3e, Reg4, Ppp1r3g, Ppp1r3b, Gpcpd1, Sftpd, Ppp1r3f

GO term: polysaccharide binding
Binding to a polysaccharide, a polymer of many (typically more than 10) monosaccharide residues linked glycosidically.
Identifier: GO:0030247
Parent terms: is a carbohydrate binding
Child terms with annotated genes: (1->3)-beta-D-glucan binding (4); heteropolysaccharide binding (1); mannan binding (1); glycogen binding (9); starch binding (3)
